Organism: Bos taurus
Source: Gene Ontology annotations
Aspect: biological process
Evidence codes: IEA electronic annotation

Genes annotated directly (1):
- AMPD2 (adenosine monophosphate deaminase 2): involved in, IEA

Further genes annotated to more specific terms (8):
- E1BA06
- ADK (adenosine kinase)
- HPRT1 (hypoxanthine phosphoribosyltransferase 1)
- ADSL (adenylosuccinate lyase)
- AMPD3 (adenosine monophosphate deaminase 3)
- AMPD1 (adenosine monophosphate deaminase 1)
- ADA (adenosine deaminase)
- APRT (adenine phosphoribosyltransferase)

GO term: purine ribonucleotide salvage
Any process which produces a purine ribonucleotide from derivatives of it, without de novo synthesis.
Identifier: GO:0106380
Parent terms: is a purine ribonucleotide biosynthetic process; is a purine nucleotide salvage
Child terms with annotated genes: GMP salvage (4); IMP salvage (5); AMP salvage (4)
